chylomicron (GO:0042627)
Rattus norvegicus, miEAA, GO Annotations indirect mature

microRNAs (1):
rno-miR-30a-5p
